Relations of Homo sapiens TPX2 in curated interaction databases, through Pathway Commons

TPX2 interacts with ACTC1 (BioGRID) [PMID 30890647]; AFAP1 (IntAct/BioGRID) [PMID 26496610]; APBA1 (BioGRID) [PMID 33961781]; APEX1 (BioGRID) [PMID 34079125]; AR (IntAct/BioGRID) [PMID 33640491]; ARGLU1 (BioGRID) [PMID 33961781]; ARHGEF19 (IntAct/BioGRID) [PMID 32203420]; ARHGEF4 (BioGRID) [PMID 32203420]; ARHGEF9 (BioGRID) [PMID 32203420]; ASF1A (BioGRID) [PMID 34079125]; ATP1A2 (BioGRID) [PMID 33961781]; AURKA (BIND/IntAct/DIP/BioGRID/HPRD) [PMID 12177045, 14580337, 14600264, 17939994, 18773538, 19357306 and 8 more]; AURKB (BioGRID) [PMID 19357306]; BAG2 (BioGRID) [PMID 33961781]; BARD1 (DIP) [PMID 22110403]; BPTF (BioGRID) [PMID 33961781]; BRCA1 (IntAct/DIP/BioGRID) [PMID 22110403, 25184681, 29656893]; BRD3 (BioGRID) [PMID 30554943]; BRD4 (BioGRID) [PMID 32416067]; BUB1B (BioGRID) [PMID 36736316]; BUD13 (BioGRID) [PMID 33961781]; C9orf78 (BioGRID) [PMID 35241646]; CACTIN (BioGRID) [PMID 33961781]; CALR (IntAct) [PMID 32814053]; CBX3 (BioGRID) [PMID 34079125].
TPX2 interacts with CCDC85A (BioGRID) [PMID 33961781]; CCP110 (IntAct) [PMID 35709258]; CD274 (BioGRID) [PMID 32941674]; CDC27 (BioGRID) [PMID 32076268]; CDC5L (IntAct/BioGRID) [PMID 20467437]; CDH1 (IntAct) [PMID 32814053]; CDK11B (BioGRID) [PMID 33961781]; CDK12 (BioGRID) [PMID 33961781]; CDK5R1 (IntAct) [PMID 32814053]; CDK6 (IntAct/BioGRID) [PMID 22094256]; CFTR (IntAct) [PMID 36012204]; CHMP1A (BioGRID) [PMID 33961781]; CHUK (IntAct/DIP/BioGRID/HPRD) [PMID 17939994]; CIC (BioGRID) [PMID 29844126]; CIT (BioGRID) [PMID 31586073]; CRK (IntAct) [PMID 17474147]; CSNK1G1 (BioGRID) [PMID 33961781]; CSNK1G3 (BioGRID) [PMID 33961781]; CWC25 (BioGRID) [PMID 33961781]; DCAF13 (BioGRID) [PMID 33961781]; DDX46 (BioGRID) [PMID 33961781]; DIDO1 (BioGRID) [PMID 33961781]; DLST (IntAct) [PMID 32814053]; DNAJC8 (BioGRID) [PMID 22939629]; DOT1L (BioGRID) [PMID 35850772].
TPX2 interacts with DYRK1A (BioGRID) [PMID 30979931]; E2F4 (BIND/BioGRID) [PMID 11799066, 35253629]; EGLN3 (BioGRID) [PMID 26972000]; EP300 (BioGRID) [PMID 33742100]; EPHA2 (BioGRID) [PMID 33961781]; ESR1 (IntAct/BioGRID) [PMID 31527615]; ESR2 (BioGRID) [PMID 29509190]; EWSR1 (BioGRID) [PMID 33961781]; EZH1 (BioGRID) [PMID 33961781]; EZH2 (BioGRID) [PMID 27634302]; FANCD2 (BioGRID) [PMID 31180492]; FARP1 (BioGRID) [PMID 33961781]; FMR1 (IntAct) [PMID 32525608]; FZR1 (BioGRID) [PMID 16287863]; G3BP1 (IntAct) [PMID 34901782]; GAGE5 (BioGRID) [PMID 33961781]; GATA4 (BioGRID) [PMID 35182466]; GOLGA2 (IntAct/BioGRID) [PMID 25416956, 31515488, 32296183]; GRB2 (IntAct) [PMID 17474147]; GRB7 (BioGRID) [PMID 34718347]; GSTM3 (IntAct/BioGRID) [PMID 26186194, 28514442, 33961781]; H2AC11 (BioGRID) [PMID 33961781]; H2AC13 (BioGRID) [PMID 33961781]; H2AC15 (BioGRID) [PMID 33961781]; H2AC16 (BioGRID) [PMID 33961781].
TPX2 interacts with H2AC17 (BioGRID) [PMID 33961781]; H2AZ1 (BioGRID) [PMID 35271311]; H2BC10 (IntAct/BioGRID) [PMID 25281560, 34079125]; H2BC21 (BioGRID) [PMID 35271311]; H2BC3 (BioGRID) [PMID 27248496]; H2BC4 (IntAct/BioGRID) [PMID 25281560, 34079125]; H2BC6 (IntAct/BioGRID) [PMID 25281560, 34079125]; H2BC7 (IntAct/BioGRID) [PMID 25281560, 34079125]; H2BC8 (IntAct/BioGRID) [PMID 25281560, 34079125]; H3-3A (BioGRID) [PMID 36089195]; H3-3B (BioGRID) [PMID 36089195]; H3C1 (IntAct/BioGRID) [PMID 29568061, 34079125, 36089195]; H3C10 (IntAct/BioGRID) [PMID 29568061, 34079125, 36089195]; H3C11 (IntAct/BioGRID) [PMID 29568061, 34079125, 36089195]; H3C12 (IntAct/BioGRID) [PMID 29568061, 34079125, 36089195]; H3C2 (IntAct/BioGRID) [PMID 29568061, 34079125, 36089195]; H3C3 (IntAct/BioGRID) [PMID 29568061, 34079125, 36089195]; H3C4 (IntAct/BioGRID) [PMID 29568061, 34079125, 36089195]; H3C6 (IntAct/BioGRID) [PMID 29568061, 34079125, 36089195]; H3C7 (IntAct/BioGRID) [PMID 29568061, 34079125, 36089195]; H3C8 (IntAct/BioGRID) [PMID 29568061, 34079125, 36089195]; H4C1 (BioGRID) [PMID 30804502]; H4C11 (BioGRID) [PMID 30804502]; H4C12 (BioGRID) [PMID 30804502]; H4C13 (BioGRID) [PMID 30804502].
TPX2 interacts with H4C14 (BioGRID) [PMID 30804502]; H4C15 (BioGRID) [PMID 30804502]; H4C16 (BioGRID) [PMID 30804502]; H4C2 (BioGRID) [PMID 30804502]; H4C3 (BioGRID) [PMID 30804502]; H4C4 (BioGRID) [PMID 30804502]; H4C5 (BioGRID) [PMID 30804502]; H4C6 (BioGRID) [PMID 30804502]; H4C8 (BioGRID) [PMID 30804502]; H4C9 (BioGRID) [PMID 30804502]; HDAC2 (BioGRID) [PMID 30737378]; HDAC9 (IntAct/BioGRID) [PMID 23752268]; HDLBP (BioGRID) [PMID 36244648]; HELLS (BioGRID) [PMID 33961781]; HMGA1 (BioGRID) [PMID 35271311]; HMGA2 (BioGRID) [PMID 36835656]; HMMR (IntAct/DIP/BioGRID/HPRD) [PMID 15705883, 22110403]; HNF4A (BIND) [PMID 14988562]; HNRNPR (BioGRID) [PMID 33961781]; HNRNPU (BioGRID) [PMID 25986610]; IKBKB (IntAct/DIP/BioGRID/HPRD) [PMID 17939994]; IKBKG (BioGRID/HPRD) [PMID 17939994]; JUN (IntAct) [PMID 25609649]; KIF14 (BioGRID) [PMID 31586073]; KIF20A (BioGRID) [PMID 31586073].
TPX2 interacts with KLF16 (IntAct/BioGRID) [PMID 35140242]; KPNA1 (BioGRID) [PMID 14600264]; KPNA2 (BioGRID) [PMID 31434716]; KPNA4 (IntAct/BioGRID) [PMID 35044719]; KPNB1 (BioGRID) [PMID 14600264]; LEMD3 (BioGRID) [PMID 35831314]; LMNA (IntAct/BioGRID) [PMID 22412018, 29568061, 32344865, 34079125]; LRCH3 (BioGRID) [PMID 33961781]; MACROH2A1 (BioGRID) [PMID 28242625]; MAD2L1 (BioGRID) [PMID 33961781]; MAP1LC3B2 (BioGRID) [PMID 33961781]; MAPK14 (IntAct/BioGRID) [PMID 26186194, 28514442, 33961781]; MARK1 (BioGRID) [PMID 36736316]; MARK2 (BioGRID) [PMID 36736316]; MARK3 (BioGRID) [PMID 36736316]; MDC1 (IntAct/BioGRID) [PMID 29656893]; MEN1 (BioGRID) [PMID 35850772]; MKI67 (IntAct/BioGRID) [PMID 26949251]; MPRIP (BioGRID) [PMID 33961781]; MRPL53 (BioGRID) [PMID 22939629]; MYC (BioGRID) [PMID 35013218, 36424410]; MYO1D (BioGRID) [PMID 33961781]; MYO1E (BioGRID) [PMID 33961781]; NAA40 (BioGRID) [PMID 33916271]; NAP1L1 (IntAct/BioGRID) [PMID 21988832].
TPX2 interacts with NCK1 (IntAct) [PMID 17474147]; NCOA5 (BioGRID) [PMID 33961781]; NCOR2 (IntAct) [PMID 35044719]; NDUFA7 (BioGRID) [PMID 22939629]; NEK7 (IntAct) [PMID 32814053]; NGDN (BioGRID) [PMID 33961781]; NGEF (BioGRID) [PMID 32203420]; NKAPD1 (BioGRID) [PMID 33961781]; NSD2 (BioGRID) [PMID 31248990]; NSRP1 (BioGRID) [PMID 33961781]; PARP1 (BioGRID) [PMID 35271311]; PAXBP1 (BioGRID) [PMID 33961781]; PHF10 (BioGRID) [PMID 33961781]; PHF3 (BioGRID) [PMID 33961781]; PHLPP1 (BioGRID) [PMID 33397691]; PIK3R1 (IntAct/BioGRID) [PMID 17474147, 32203420]; PLEKHA4 (BioGRID) [PMID 31091453]; PLEKHM1 (BioGRID) [PMID 27777970]; POLDIP3 (BioGRID) [PMID 33961781]; PPIF (BioGRID) [PMID 22939629]; PPIG (BioGRID) [PMID 33961781]; PPM1G (BioGRID) [PMID 35271311]; PPP1CC (BioGRID) [PMID 30344098]; PPP1R9A (BioGRID) [PMID 33961781]; PRC1 (BioGRID) [PMID 31586073].
TPX2 interacts with PRDM16 (BioGRID) [PMID 30462309]; PREX1 (BioGRID) [PMID 33961781]; PRPF38A (BioGRID) [PMID 33961781]; PRPF38B (BioGRID) [PMID 33961781]; PRRC2A (BioGRID) [PMID 33961781]; RAB11A (BioGRID) [PMID 37232246]; RAF1 (BioGRID) [PMID 36244648]; RAI14 (BioGRID) [PMID 33961781]; RARRES1 (BioGRID) [PMID 33961781]; RBMXL1 (BioGRID) [PMID 33961781]; RBPJ (IntAct/BioGRID) [PMID 25609649]; RNF111 (IntAct/BioGRID) [PMID 28514442]; RP9 (BioGRID) [PMID 33961781]; RPA1 (BioGRID) [PMID 24332808]; RPA2 (BioGRID) [PMID 24332808]; RPA3 (BioGRID) [PMID 24332808]; RPL35A (BioGRID) [PMID 33961781]; RPS6 (BioGRID) [PMID 34079125]; RRP1 (BioGRID) [PMID 33961781]; RRP36 (BioGRID) [PMID 33961781]; SAFB2 (BioGRID) [PMID 33961781]; SAP130 (IntAct/BioGRID) [PMID 26496610]; SARNP (BioGRID) [PMID 22939629]; SCAMP3 (BioGRID) [PMID 22939629]; SERPINH1 (BioGRID) [PMID 22939629].
TPX2 interacts with SFSWAP (BioGRID) [PMID 33961781]; SIAH2 (BioGRID) [PMID 17716627]; SIRT6 (BioGRID) [PMID 34244565]; SLTM (BioGRID) [PMID 33961781]; SLX4 (BioGRID) [PMID 37071664]; SNIP1 (BioGRID) [PMID 33961781]; SNRNP27 (BioGRID) [PMID 33961781]; SOS2 (BioGRID) [PMID 32203420]; SQSTM1 (BioGRID) [PMID 30581152]; SUMO2 (BioGRID) [PMID 32786267]; SUV39H1 (BioGRID) [PMID 36129980]; SVIL (BioGRID) [PMID 33961781]; TBK1 (BioGRID) [PMID 36736316]; TERF2IP (BioGRID) [PMID 34079125]; TGOLN2 (BioGRID) [PMID 35696571]; THAP11 (IntAct/BioGRID) [PMID 21988832]; THUMPD2 (BioGRID) [PMID 22939629]; TIPARP (BioGRID) [PMID 35439318]; TJP2 (BioGRID) [PMID 33961781]; TOLLIP (BioGRID) [PMID 33545068]; TRIM67 (BioGRID) [PMID 36215168]; TRIP12 (BioGRID) [PMID 33961781]; TUBG1 (BioGRID) [PMID 24509916]; TWF1 (BioGRID) [PMID 22939629]; UBE2S (BioGRID) [PMID 22939629].
TPX2 interacts with USP7 (BioGRID) [PMID 36243803]; UTP11 (BioGRID) [PMID 33961781]; VIRMA (BioGRID) [PMID 29507755]; XRCC6 (BioGRID) [PMID 30585729]; YLPM1 (BioGRID) [PMID 33961781]; ZC3H4 (BioGRID) [PMID 33961781]; ZNF598 (BioGRID) [PMID 22939629]; ZRANB1 (BioGRID) [PMID 35944360].
TPX2 is in a complex with CDK11B (CORUM) [PMID 11960984]; DHX15 (CORUM) [PMID 11960984]; GAS8 (CORUM) [PMID 11960984]; MND1 (CORUM) [PMID 11960984]; PIN4 (CORUM) [PMID 11960984]; RBM28 (CORUM) [PMID 11960984]; RPL10 (CORUM) [PMID 11960984]; RPL10A (CORUM) [PMID 11960984]; RPS9 (CORUM) [PMID 11960984]; RSL1D1 (CORUM) [PMID 11960984]; TUBA1B (CORUM) [PMID 11960984].